GSK3B/Gsk3b
Mus musculus, PTMsigDB

Category: kinase substrate sites curated by PhosphoSitePlus

Substrates and sites (37):
- Axin1 (axin 1): T480; S485
- Cap1 (cyclase associated actin cytoskeleton regulatory protein 1): S309
- Carm1 (coactivator-associated arginine methyltransferase 1): T132
- Cblb (Cbl proto-oncogene b): S480; S476
- Ccnd1 (cyclin D1): T286; T288
- Ccnd3 (cyclin D3): T283
- Cebpb (CCAAT/enhancer binding protein beta): T179; T188; S184
- Cry2 (cryptochrome circadian regulator 2): S553; S557
- Ctnnb1 (catenin beta 1): S37; S45; S29; T120; T41; S33
- Dpysl2 (dihydropyrimidinase-like 2): T514; T509
- Dpysl3 (dihydropyrimidinase-like 3): T509
- Dzip1 (DAZ interacting protein 1): S520
- Fto (FTO alpha-ketoglutarate dependent dioxygenase): S249; S253
- Gphn (gephyrin): S270
- Gsk3b (glycogen synthase kinase 3 beta): Y216
- Il1rl1 (interleukin 1 receptor-like 1): S442
- Jun (Jun proto-oncogene, AP-1 transcription factor subunit): T242; S246
- Kcnd2 (potassium voltage-gated channel, Shal-related family, member 2): S616
- Lpcat1 (lysophosphatidylcholine acyltransferase 1): S178; S182
- Map1b (microtubule-associated protein 1B): T1265; S1260
- Mapt (microtubule-associated protein tau): T497; S494; S491; S696; S554; S688
- Mcl1 (myeloid cell leukemia sequence 1): S140
- Mdm2 (MDM2 proto-oncogene): S240; S254
- Myb (Myb proto-oncogene, transcription factor): T572
- Myc (Myc proto-oncogene, bHLH transcription factor): T58
- Myo1c (myosin IC): S1020
- Neurog2 (neurogenin 2): S231; S234
- Nfe2l2 (nuclear factor, erythroid derived 2, like 2): S335; S355; S338; S342; S347; S351
- Pelp1 (proline, glutamic acid and leucine rich protein 1): T751
- Plekho1 (pleckstrin homology domain containing O1): S341
- Pten (phosphatase and tensin homolog): T366
- Rcan1 (regulator of calcineurin 1): S165; S161
- Sirt7 (sirtuin 7): T256; S260
- Sox11 (SRY (sex determining region Y)-box 11): S244; S289
- Sox4 (SRY (sex determining region Y)-box 4): S316; S315
- Ulk1 (unc-51 like kinase 1): S405; S415
- Vhl (von Hippel-Lindau tumor suppressor): S34
